Neuroectoderm cell, Skin
Homo sapiens, CellMarker 2.0

Papers: Hair-bearing human skin generated entirely from pluripotent stem cells. Nature 2020 (PMID 32494013)
Tissue: Skin
Condition: normal

Marker genes (4):
- HES5 (hes family bHLH transcription factor 5): experiment (PMID 32494013)
- OTX1 (orthodenticle homeobox 1): experiment (PMID 32494013)
- PAX3 (paired box 3): experiment (PMID 32494013)
- PAX6 (paired box 6): experiment (PMID 32494013)
